# positive regulation of intrinsic apoptotic signaling pathway

Organism: Mus musculus
Source: Gene Ontology annotations
Aspect: biological process
Evidence codes: IBA biological aspect of ancestor; IDA direct assay; IEA electronic annotation; IGI genetic interaction; IMP mutant phenotype; ISO sequence orthology; ISS sequence or structural similarity

Any process that activates or increases the frequency, rate or extent of intrinsic apoptotic signaling pathway.

Genes annotated directly (17):
- Clu (clusterin): involved in, ISS; ISO
- S100a9 (S100 calcium binding protein A9 (calgranulin B)): involved in, ISS; ISO
- Cyct (cytochrome c, testis): acts upstream of or within, IDA PMID:16757556
- Il20ra (interleukin 20 receptor, alpha): acts upstream of or within, IGI with Il19 PMID:23468852
- Bok (BCL2-related ovarian killer): involved in, IDA PMID:23429263
- Cav1 (caveolin 1, caveolae protein): involved in, IEA; ISO
- Ripk3 (receptor-interacting serine-threonine kinase 3): acts upstream of or within, IDA PMID:10490590
- Flcn (folliculin): acts upstream of or within, IMP (positively regulates intrinsic apoptotic signaling pathway) PMID:21258407
- Fis1 (fission, mitochondrial 1): involved in, IEA; ISO
- Plagl2 (pleiomorphic adenoma gene-like 2): acts upstream of or within, IDA PMID:11832486
- Prkra (protein kinase, interferon inducible double stranded RNA dependent activator): acts upstream of or within, IDA PMID:12181197
- Nherf1 (NHERF family PDZ scaffold protein 1): involved in, IEA; ISO
- Bax (BCL2-associated X protein): acts upstream of or within, IMP (positively regulates intrinsic apoptotic signaling pathway) PMID:14502238 | involved in, ISS; IEA; ISO
- Bid (BH3 interacting domain death agonist): involved in, IBA; IEA; ISO
- Bub1 (BUB1, mitotic checkpoint serine/threonine kinase): acts upstream of or within, IMP (positively regulates intrinsic apoptotic signaling pathway) PMID:17938250
- Ei24 (etoposide induced 2.4 mRNA): acts upstream of or within, IMP PMID:17981155
- Il19 (interleukin 19): acts upstream of or within, IGI with Il20ra PMID:23468852

Genes annotated directly: involved in, ISO (13):
- Adcy10 (adenylate cyclase 10)
- Bcap31 (B cell receptor associated protein 31)
- Bcl2l11 (BCL2 like 11)
- Bclaf1 (BCL2-associated transcription factor 1)
- Gm5849 (predicted gene 5849)
- Pawr (pro-apoptotic WT1 regulator)
- Pmaip1 (phorbol-12-myristate-13-acetate-induced protein 1)
- Rack1 (receptor for activated C kinase 1)
- Septin4 (septin 4)
- Siah1a (siah E3 ubiquitin protein ligase 1A)
- Siah1b (siah E3 ubiquitin protein ligase 1B)
- Styxl1 (serine/threonine/tyrosine interacting-like 1)
- Taf6 (TATA-box binding protein associated factor 6)

Genes annotated directly: involved in, ISS; IEA; ISO (5):
- Gsdme (gasdermin E)
- Nkx3-1 (NK3 homeobox 1)
- S100a8 (S100 calcium binding protein A8 (calgranulin A))
- Lck (lck proto-oncogene, Src family tyrosine kinase)
- Ddit3 (DNA-damage inducible transcript 3)

Genes annotated directly: involved in, ISS; ISO; IEA (4):
Bbc3, Becn1, Nupr1, Trp53

Further genes annotated to more specific terms (36):
Vnn1, Msx1, Rpl26, Bad, Pias4, Ptpn2, Trp73, Rad9a, Rps3, Serinc3, Eif2ak3, Sirt1, Mtch2, Nacc2, Park7, Fbh1, Sod1, Sfpq, Ubb, Sh3glb1, Plscr1, Fbxw7, Trp53bp1, Nck1, Skil,
Mmp2, Spop, Nox1, Rnf183, Steap3, Myc, Mcl1, Knl1, Rps7, Nck2, Pdcd5

Identifier: GO:2001244
Synonyms: positive regulation of intrinsic apoptotic pathway; positive regulation of intrinsic apoptotic signalling pathway; positive regulation of mitochondrial-mediated apoptotic pathway
Parent terms: is a positive regulation of intracellular signal transduction; is a positive regulation of apoptotic signaling pathway; is a regulation of intrinsic apoptotic signaling pathway
Regulates: positively regulates intrinsic apoptotic signaling pathway
Child terms with annotated genes: positive regulation of oxidative stress-induced intrinsic apoptotic signaling pathway (9); positive regulation of intrinsic apoptotic signaling pathway in response to osmotic stress (1); positive regulation of intrinsic apoptotic signaling pathway in response to DNA damage (12); positive regulation of endoplasmic reticulum stress-induced intrinsic apoptotic signaling pathway (10); positive regulation of intrinsic apoptotic signaling pathway by p53 class mediator (11)
